Organism: Homo sapiens
Source: Harmonizome dataset PID Pathways
Set type: pathway
Association: protein-pathway associations from curated pathways
Measurement: association by literature curation

Genes (39):
TACC1 PPP2R5D KLHL9 KLHL13 MYLK RHOA VIM NDC80 PEBP1 AURKC CENPA DES INCENP AURKB EVI5 NSUN2 CDCA8 NCAPG BUB1 CUL3 KIF23 BIRC5 RACGAP1 SMC2 PPP1CC
SMC4 KIF2C CBX5 STMN1 NPM1 NCAPD2 NUCLEOLIN KIF20A AURKA RASA1 NCAPH PSMA3 SEPTIN1 SGO1

Set: Aurora B signaling
Link: http://public.ndexbio.org/#/network/304a75af-618c-11e5-8ac5-06603eb7f303
